# bone regeneration (GO:1990523)

Organism: Homo sapiens
Source: miEAA, GO Annotations indirect mature

microRNAs (69):
- hsa-let-7a-5p
- hsa-let-7b-5p
- hsa-let-7c-5p
- hsa-let-7d-5p
- hsa-let-7e-5p
- hsa-let-7f-5p
- hsa-let-7g-5p
- hsa-let-7i-5p
- hsa-miR-106a-5p
- hsa-miR-106b-5p
- hsa-miR-1270
- hsa-miR-128-3p
- hsa-miR-138-1-3p
- hsa-miR-154-5p
- hsa-miR-15a-5p
- hsa-miR-15b-5p
- hsa-miR-16-5p
- hsa-miR-17-5p
- hsa-miR-195-5p
- hsa-miR-202-3p
- hsa-miR-20a-5p
- hsa-miR-20b-5p
- hsa-miR-216a-3p
- hsa-miR-216b-5p
- hsa-miR-2278
- hsa-miR-27a-3p
- hsa-miR-27b-3p
- hsa-miR-302a-3p
- hsa-miR-302b-3p
- hsa-miR-302c-3p
- hsa-miR-302d-3p
- hsa-miR-302e
- hsa-miR-3129-3p
- hsa-miR-3606-3p
- hsa-miR-3609
- hsa-miR-3662
- hsa-miR-3675-3p
- hsa-miR-3681-3p
- hsa-miR-372-3p
- hsa-miR-373-3p
- hsa-miR-424-5p
- hsa-miR-4263
- hsa-miR-4458
- hsa-miR-4500
- hsa-miR-4502
- hsa-miR-4639-5p
- hsa-miR-4735-5p
- hsa-miR-4738-3p
- hsa-miR-4796-3p
- hsa-miR-497-5p
- hsa-miR-513a-3p
- hsa-miR-513c-3p
- hsa-miR-519d-3p
- hsa-miR-520a-3p
- hsa-miR-520b-3p
- hsa-miR-520c-3p
- hsa-miR-520d-3p
- hsa-miR-520e-3p
- hsa-miR-526b-3p
- hsa-miR-548ah-5p
- hsa-miR-5583-5p
- hsa-miR-5700
- hsa-miR-576-5p
- hsa-miR-6730-5p
- hsa-miR-6838-5p
- hsa-miR-7852-3p
- hsa-miR-922
- hsa-miR-93-5p
- hsa-miR-98-5p
